Gamstorp-Wohlfart syndrome
Saccharomyces cerevisiae S288C, Alliance of Genome Resources disease annotations

A syndrome characterized by progressive weakness and atrophy of muscles in feet, legs and hands. In some patients the syndrome also causes decreased sensitivity to touch, heat or cold, particularly in the lower arms or legs.

Identifier: DOID:0050526
Synonyms: acquired neuromyotonia; AUTOSOMAL RECESSIVE AXONAL NEUROPATHY WITH NEUROMYOTONIA; autosomal recessive neuromyotonia and axonal neuropathy; continuous muscle activity syndrome; Continuous Myokymia; continuous myokymias
Parent terms: is a muscular disease; is a syndrome
Evidence codes: IEA electronic annotation; ISS sequence or structural similarity

Associated genes (1):
- HNT1 (adenosine 5'-monophosphoramidase): implicated via orthology, IEA based on HINT1 (Hsa) | implicated, ISS based on HINT1 (Hsa) PMID:22961002; ISS based on HINT1 (Hsa) PMID:33663550
